Disease: Familial Amyloidosis
Species: Rattus norvegicus
Database: Rat Genome Database disease ontology annotations
Description: Diseases in which there is a familial pattern of AMYLOIDOSIS.
Identifier: DOID:9004492
Synonyms: Familial Amyloidoses; hereditary amyloidoses; hereditary amyloidosis
Parent terms: is a inherited metabolic disorder; is a amyloidosis
Child terms with annotated genes: hereditary systemic amyloidosis 2 (3); primary cutaneous amyloidosis (5); CST3-related cerebral amyloid angiopathy (3); APP-related cerebral amyloid angiopathy (2); X-linked reticulate pigmentary disorder (1); Familial Amyloid Polyneuropathies (9); hereditary systemic amyloidosis 5 (1)
Evidence codes: ISO sequence orthology

Genes annotated directly (7):
- Lyz2 (lysozyme 2): ISO PMID:12675840; ISO PMID:8464497
- Ret (ret proto-oncogene): ISO from CTD PMID:12864791
- Apoa1 (apolipoprotein A1): ISO PMID:22495291
- Ttr (transthyretin): ISO from GAD PMID:15118671; ISO PMID:15995833; ISO from CTD PMID:17701470
- Gsn (gelsolin): ISO PMID:2175344
- Fga (fibrinogen alpha chain): ISO from CTD PMID:8097946; ISO PMID:8097946
- Cst3 (cystatin C): ISO PMID:3517880

Further genes annotated to more specific terms (14):
- Apoe (apolipoprotein E)
- App (amyloid beta precursor protein)
- Cfhr1 (complement factor H-related 1)
- Clu (clusterin)
- F10 (coagulation factor X)
- F2 (coagulation factor II, thrombin)
- Gpnmb (glycoprotein nmb)
- Il31ra (interleukin 31 receptor A)
- Itm2b (integral membrane protein 2B)
- Osmr (oncostatin M receptor)
- Pkp2 (plakophilin 2)
- Pola1 (DNA polymerase alpha 1, catalytic subunit)
- Tacstd2 (tumor-associated calcium signal transducer 2)
- Tgfbi (transforming growth factor, beta induced)
